Organism: Macaca mulatta
Source: Gene Ontology annotations
Aspect: biological process
Evidence codes: IBA biological aspect of ancestor; IEA electronic annotation

Genes annotated directly (1):
- THAP9 (THAP domain containing 9): involved in, IBA; IEA

Genes annotated directly: involved in, IEA (25):
- A0A5F7Z7S6
- A0A5F7Z8Z3
- A0A5F7ZBV9
- A0A5F7ZDG8
- A0A5F7ZKA1
- A0A5F7ZPG5
- A0A5F7ZV64
- A0A5F7ZWL7
- A0A5F7ZX02
- A0A5F7ZY91
- A0A5F7ZZ33
- A0A5F7ZZ89
- A0A5F8A0F8
- A0A5F8A103
- A0A5F8A5A2
- A0A5F8ACK1
- A0A5F8AFW1
- A0A5F8AGL5
- A0A5F8AGV2
- A0A5F8ALF4
- A0A5F8ALL2
- A0A5F8AR17
- A0A5F8ARJ5
- GIN1 (gypsy retrotransposon integrase 1)
- SCAND3 (SCAN domain containing 3)

Further genes annotated to more specific terms (1):
PGBD5

GO term: DNA transposition
A type of transposition in which a transposable element (transposon) is moved to another part of a genome, either by a cut-and-paste mechanism or a replicative mechanism.
Identifier: GO:0006313
Synonyms: Class II transposition; transposition, DNA-mediated
Parent terms: is a DNA recombination; is a transposition
Child terms with annotated genes: non-replicative DNA transposition (1)
